negative regulation of cell proliferation involved in heart morphogenesis
Homo sapiens, Gene Ontology annotations

Any process that stops, prevents, or reduces the frequency, rate or extent of cell proliferation involved in heart morphogenesis.

Identifier: GO:2000137
Parent terms: is a negative regulation of cell population proliferation; is a regulation of cell proliferation involved in heart morphogenesis
Regulates: negatively regulates cell proliferation involved in heart morphogenesis
Child terms with annotated genes: negative regulation of cardioblast proliferation (1)
Aspect: biological process
Evidence codes: IEA electronic annotation; IMP mutant phenotype; ISS sequence or structural similarity

Genes annotated directly (3):
- TBX3 (T-box transcription factor 3): involved in, IMP PMID:22130515
- NOTCH1 (notch receptor 1): involved in, ISS (occurs in aortic valve; part of aortic valve morphogenesis); ISS (occurs in pulmonary valve; part of pulmonary valve morphogenesis); ISS (occurs in aortic valve leaflet; part of aortic valve morphogenesis); IEA
- BMPR2 (bone morphogenetic protein receptor type 2): involved in, ISS (occurs in semi-lunar valve); IEA

Further genes annotated to more specific terms (1):
- MIR20A (microRNA 20a)
